Gene group: Unclassified agc kinases (AGC-U)
Species: Drosophila melanogaster
Database: FlyBase gene groups
Identifier: FBgg0000241
Parent terms: subgroup of Agc-kinases (AGC)

Members (18):
Gprk2, CG32944, gek, Pkn, dop, S6kII, gwl, Akt, trc, Rok, JIL-1, CG7156, S6k, S6KL, wts, Pdk1, Gprk1, sti
